# IGSF1 deficiency syndrome

Organism: Rattus norvegicus
Source: Rat Genome Database disease ontology annotations
Evidence codes: ISO sequence orthology; ISS sequence or structural similarity

A syndrome characterized by hypothyroidism that is present at birth, delayed testosterone increase in puberty, and testicular enlargement in adulthood that has material basis in mutation of the IGSF1 gene on chromosome Xq26.

Genes annotated directly (2):
- Fancb (FA complementation group B): ISO from ClinVar PMID:24033266
- Igsf1 (immunoglobulin superfamily, member 1): ISO from OMIM; ISO from ClinVar PMID:23966245; ISS from MouseDO

Identifier: DOID:0111140
Synonyms: central hypothyroidism and testicular enlargement; central hypothyroidism with testicular enlargement; CHTE; IGSF1-RELATED CONDITION; X-linked central congenital hypothyroidism with late-onset macroorchidism; X-linked central congenital hypothyroidism with late-onset testicular enlargement
Parent terms: is a X-linked recessive disease; is a hypothyroidism; is a testicular disease
